Organism: Homo sapiens
Source: Harmonizome dataset GO Biological Process Annotations 2025
Set type: biological process
Association: gene-biological process associations from curated gene annotations
Measurement: association by literature curation

Genes (21):
ZNF395, CR1L, MYO1G, CD46, BTN3A3, BTN3A2, CTSH, EMP2, CADM1, JAG1, AIRE, CR1, CD8A, MICA, CRTAM, SCART1, GNL1, CR2, HLA-A, C4BPA, CD70

Gene set: T cell mediated immunity
Any process involved in the carrying out of an immune response by a T cell. (Gene Ontology, GO_0002456)
Link: http://amigo.geneontology.org/amigo/term/GO:0002456
